# PMC11216188-peerj-12-17616-s013.pdf-258-MEF2A_MEF2A

Organism: Homo sapiens
Source: Harmonizome dataset Rummagene Transcription Factor Associations 2026
Set type: transcription factor
Association: gene-transcription factor associations from automated text-mining of biomedical literature
Measurement: association by text-mining

Genes (36):
ALDH1A3, ARHGDIG, ASB7, AXIN1, CAPN15, CHSY1, DECR2, FAM234A, HBQ1, LINS1, LRRK1, LUC7L, LYSMD4, MCRIP2, METTL26, MPG, MRPL28, NME4, NPRL3, PCSK6, PDIA2, PGAP6, PIGQ, POLR3K, RAB40C,
RGS11, RHBDF1, RHBDL1, RHOT2, SELENOS, SNRNP25, SNRPA1, TARS3, TM2D3, WDR90, WFIKKN1

Study: PMC11216188
